Negative Regulation of Developmental Process (GO:0051093)
Homo sapiens, Enrichr library GO Biological Process 2026

Set type: genes annotated to a Gene Ontology biological process
Resource: http://www.geneontology.org/

Genes (121):
- ACTB (actin beta)
- ACTL6A (actin like 6A)
- ACTL6B (actin like 6B)
- ACVR1B (activin A receptor type 1B)
- ACVR2B (activin A receptor type 2B)
- ADCK1 (aarF domain containing kinase 1)
- ALPK2 (alpha kinase 2)
- AMH (anti-Mullerian hormone)
- AMHR2 (anti-Mullerian hormone receptor type 2)
- ANP32B (acidic nuclear phosphoprotein 32 family member B)
- APOE (apolipoprotein E)
- ARHGEF15 (Rho guanine nucleotide exchange factor 15)
- ARID4A (AT-rich interaction domain 4A)
- ARID4B (AT-rich interaction domain 4B)
- ARPIN (actin related protein 2/3 complex inhibitor)
- BCL11A (BCL11 transcription factor A)
- BCL7A (BAF chromatin remodeling complex subunit BCL7A)
- BCL7B (BAF chromatin remodeling complex subunit BCL7B)
- BCL7C (BAF chromatin remodeling complex subunit BCL7C)
- BGLAP (bone gamma-carboxyglutamate protein)
- BICRA (BRD4 interacting chromatin remodeling complex associated protein)
- BICRAL (BICRA like chromatin remodeling complex associated protein)
- BMP4 (bone morphogenetic protein 4)
- BMP8B (bone morphogenetic protein 8b)
- BNIP3 (BCL2 interacting protein 3)
- BRD9 (bromodomain containing 9)
- BRMS1 (BRMS1 transcriptional repressor and anoikis regulator)
- BRMS1L (BRMS1 like transcriptional repressor)
- C11orf65 (chromosome 11 open reading frame 65)
- CDK6 (cyclin dependent kinase 6)
- CDON (cell adhesion associated, oncogene regulated)
- CER1 (cerberus 1, DAN family BMP antagonist)
- CST3 (cystatin C)
- CUL4A (cullin 4A)
- CUL4B (cullin 4B)
- DCC (DCC netrin 1 receptor)
- DDB1 (damage specific DNA binding protein 1)
- DLL1 (delta like canonical Notch ligand 1)
- DSP (desmoplakin)
- ELAPOR2 (endosome-lysosome associated apoptosis and autophagy regulator family member 2)
- FGFR3 (fibroblast growth factor receptor 3)
- FOXC1 (forkhead box C1)
- FOXJ1 (forkhead box J1)
- GAS6 (growth arrest specific 6)
- GREM1 (gremlin 1, DAN family BMP antagonist)
- GRIN3A (glutamate ionotropic receptor NMDA type subunit 3A)
- HDAC1 (histone deacetylase 1)
- HDAC2 (histone deacetylase 2)
- HEY1 (hes related family bHLH transcription factor with YRPW motif 1)
- HEY2 (hes related family bHLH transcription factor with YRPW motif 2)
- HOPX (HOP homeobox)
- HUWE1 (HECT, UBA and WWE domain containing E3 ubiquitin protein ligase 1)
- HYAL3 (hyaluronidase 3)
- ING1 (inhibitor of growth family member 1)
- ING2 (inhibitor of growth family member 2)
- INHBE (inhibin subunit beta E)
- KANK1 (KN motif and ankyrin repeat domains 1)
- KIAA0319 (KIAA0319)
- KLF7 (KLF transcription factor 7)
- LOXL2 (lysyl oxidase like 2)
- MAPT (microtubule associated protein tau)
- MGARP (mitochondria localized glutamic acid rich protein)
- MUL1 (mitochondrial E3 ubiquitin protein ligase 1)
- NEUROD2 (neuronal differentiation 2)
- NFIB (nuclear factor I B)
- NKX3-1 (NK3 homeobox 1)
- NOS3 (nitric oxide synthase 3)
- NOTCH1 (notch receptor 1)
- NOTCH4 (notch receptor 4)
- OGT (O-linked N-acetylglucosamine (GlcNAc) transferase)
- OMA1 (OMA1 zinc metallopeptidase)
- PARP1 (poly(ADP-ribose) polymerase 1)
- PARP3 (poly(ADP-ribose) polymerase family member 3)
- PHF14 (PHD finger protein 14)
- PINK1 (PTEN induced kinase 1)
- POU4F2 (POU class 4 homeobox 2)
- PPARG (peroxisome proliferator activated receptor gamma)
- PRAME (PRAME nuclear receptor transcriptional regulator)
- PRKN (parkin RBR E3 ubiquitin protein ligase)
- PTPRS (protein tyrosine phosphatase receptor type S)
- RBBP4 (RB binding protein 4, chromatin remodeling factor)
- RBBP7 (RB binding protein 7, chromatin remodeling factor)
- RBX1 (ring-box 1)
- RC3H1 (ring finger and CCCH-type domains 1)
- ROCK1 (Rho associated coiled-coil containing protein kinase 1)
- ROCK2 (Rho associated coiled-coil containing protein kinase 2)
- RPS6KA6 (ribosomal protein S6 kinase A6)
- SAP130 (Sin3A associated protein 130)
- SAP30 (Sin3A associated protein 30)
- SAP30L (SAP30 like)
- SFMBT1 (Scm like with four mbt domains 1)
- SHH (sonic hedgehog signaling molecule)
- SIN3A (SIN3 transcription regulator family member A)
- SINHCAF (SIN3-HDAC complex associated factor)
- SMAD2 (SMAD family member 2)
- SMAD3 (SMAD family member 3)
- SMARCA2 (SWI/SNF related BAF chromatin remodeling complex subunit ATPase 2)
- SMARCA4 (SWI/SNF related BAF chromatin remodeling complex subunit ATPase 4)
- SMARCC1 (SWI/SNF related BAF chromatin remodeling complex subunit C1)
- SMARCD1 (SWI/SNF related BAF chromatin remodeling complex subunit D1)
- SOX9 (SRY-box transcription factor 9)
- SPI1 (Spi-1 proto-oncogene)
- SPRY3 (sprouty RTK signaling antagonist 3)
- SRGAP2C (SLIT-ROBO Rho GTPase activating protein 2C)
- SS18 (SS18 subunit of BAF chromatin remodeling complex)
- SUDS3 (SIN3A corepressor complex component SDS3)
- SUZ12 (SUZ12 polycomb repressive complex 2 subunit)
- TBX1 (T-box transcription factor 1)
- TBX2 (T-box transcription factor 2)
- TENT5C (terminal nucleotidyltransferase 5C)
- TET1 (tet methylcytosine dioxygenase 1)
- TFRC (transferrin receptor)
- TGFB1 (transforming growth factor beta 1)
- THY1 (Thy-1 cell surface antigen)
- VASH1 (vasohibin 1)
- VAT1 (vesicle amine transport 1)
- WDTC1 (WD and tetratricopeptide repeats 1)
- WNT11 (Wnt family member 11)
- WNT9B (Wnt family member 9B)
- ZNF296 (zinc finger protein 296)
- ZNF706 (zinc finger protein 706)
